Organism: Schizosaccharomyces pombe
Source: PomBase single-locus phenotype annotations

Genes whose perturbation gives this phenotype (5):
- twf1 (twinfilin): twf1delta (deletion, microscopy) PMID:15743909
- imp2 (F-BAR domain protein Imp2): imp2+ (wild_type, Overexpression, microscopy) PMID:9786952
- scw1 (RNA-binding protein Scw1): scw1+ (wild_type, Overexpression, cell growth assay) PMID:12242222
- rng2 (IQ motif containing GTPase activating protein): rng2-D5 (amino_acid_mutation, Not assayed or wild type, microscopy) PMID:9635188
- cdc12 (cytokinetic formin Cdc12): cdc12-112 (amino_acid_mutation, Not assayed or wild type, microscopy) PMID:15743909

Further genes annotated to more specific terms (12):
adf1, art1, bgs1, cdc15, clp1, hif2, hos2, klp5, lsg1, lsk1, sbg1, smi1

Phenotype: incomplete septum
A cell phenotype observed in the vegetative growth phase of the life cycle in which a cell forms a septum that does not completely bisect the cell.
Identifier: FYPO:0005870
Synonyms: discontinuous septum; incomplete septum during vegetative growth; incomplete septum structure
Parent terms: is a abnormal septum morphology during vegetative growth
Child terms with annotated genes: fragmented septum (6); thin, incomplete secondary cell septum (1); incomplete, asymmetric septum (2); thin, incomplete primary cell septum (2); incomplete septum formed from asymmetrically located sites (2)
